# global developmental delay

Organism: Homo sapiens
Source: Harmonizome dataset HPO Gene-Disease Associations
Set type: phenotype
Association: gene-phenotype associations by mapping disease genes to disease phenotypes
Measurement: association by data aggregation

A delay in the achievement of motor or mental milestones in the domains of development of a child, including motor skills, speech and language, cognitive skills, and social and emotional skills. This term should only be used to describe children younger than five years of age. (Human Phenotype Ontology, HP_0001263)

Genes (546):
AAAS ABAT ABCC8 ABCD4 ACADM ACADS ACADSB ACAT2 ACO2 ACOX1 ACSF3 ACTB ACY1 ADAMTSL2 ADAR ADGRG1 ADK ADNP ADSL AHCY AHDC1 AIFM1 AIMP1 ALDH18A1 ALDH5A1
ALG1 ALG11 ALG13 ALG3 ALG6 ALMS1 AMPD2 ANKRD11 AP1S1 AP1S2 AP4B1 AP4E1 AP4S1 ARFGEF2 ARG1 ARHGAP31 ARL13B ARL6 ARNT2 ARSL ARX ASL ASNS ASPNAT ASS1
ASXL1 ATCAY ATP1A3 ATPAF2 ATRX AUH B3GALNT2 B3GALT6 B3GNT1 B4GALT1 B4GALT7 BBS1 BBS10 BBS12 BBS2 BBS4 BBS5 BBS7 BBS9 BCAP31 BCS1L BMP4 BMPER BOLA3 BRAT1
BRIP1 BTD BUB1B C12orf57 C19orf12 CACNA1D CAMTA1 CASK CBL CC2D1A CC2D2A CCND2 CD96 CDC6 CDK5RAP2 CDKL5 CDKN1C CDON CEP164 CEP290 CEP41 CEP63 CHD2 CHMP1A CHST14
CLIC2 CLP1 COA5 COG1 COG6 COL11A2 COL4A2 COLEC11 COQ9 CORO1A COX10 COX14 COX15 COX20 COX4I2 COX6B1 COX7B CPLANE1 CPS1 CRBN CSPP1 CTCF CTDP1 CTNNB1 CYB5R3
D2HGDH DAG1 DDC DDHD2 DDOST DDR2 DDX11 DEAF1 DHCR24 DHFR DIS3L2 DKC1 DLAT DLD DLG3 DNA2 DOCK6 DOCK7 DOCK8 DPAGT1 DPM1 DPM2 DYM DYRK1A EARS2
EDNRB EFNB1 EFTUD2 EGF EIF2AK3 EIF4A3 ELAC2 ELOVL4 EP300 EPG5 ERCC1 ERCC2 ERMARD ESCO2 ETHE1 EXOSC3 EZH2 FAM111A FANCL FARS2 FASTKD2 FBXL4 FGFR1 FGFR2 FGFR3
FH FIG4 FOXRED1 FTO G6PC3 GABRA1 GAD1 GALE GAMT GATA6 GATM GBA1 GCH1 GCK GFER GJC2 GK GLI2 GLUL GLYCTK GM2A GMPPA GMPPB GNAO1 GNE
GNPTAB GRIN2A GRM1 H19 HADHA HADHB HAX1 HDAC4 HDAC8 HERC2 HESX1 HLCS HRAS HSD17B10 HSD17B4 HSPD1 IDH2 IDUA IER3IP1 IFIH1 IFT27 INPP5E INS INSR IRX5
ITCH IVD JAM3 KANSL1 KARS1 KAT6B KCNJ1 KCNJ10 KCNJ11 KCNQ2 KDM6A KIF1A KIF2A KIF5C KIFBP KMT2D KPTN KRAS LAMB1 LAMC3 LAMP2 LARGE1 LIAS LINS1 LMBRD1
LRP2 LRPPRC LTC4S LZTFL1 MAGEL2 MAN1B1 MAN2B1 MBTPS2 MCCC1 MECP2 MED12 MED17 METTL23 MFSD8 MID1 MID2 MKKS MKS1 MLYCD MMAA MMAB MMACHC MMADHC MMUT MNX1
MOGS MPC1 MPLKIP MPV17 MRPL3 MTFMT MTHFR MTO1 MTR MTRFR MTRR MVK MYO5A NAGA NALCN NDE1 NDN NDUFA1 NDUFA10 NDUFA11 NDUFA12 NDUFA2 NDUFA9 NDUFAF1 NDUFAF2
NDUFAF3 NDUFAF4 NDUFAF5 NDUFAF6 NDUFB3 NDUFB9 NDUFS1 NDUFS2 NDUFS3 NDUFS4 NDUFS6 NDUFS7 NDUFS8 NDUFV1 NDUFV2 NECAP1 NEXMIF NF1 NFKB2 NFU1 NGLY1 NIN NKX2-1 NPC1 NPC2
NR2F1 NRAS NSD1 NSDHL NSUN2 NTRK1 NTRK2 NUBPL OCLN OCRL OPHN1 OTC OTX2 P3H1 PAFAH1B1 PANK2 PC PCCA PCCB PCDH19 PCK1 PCNA PCNT PDE4D PDE6D
PDHA1 PDHX PDP1 PEPD PET100 PEX1 PEX10 PEX12 PEX13 PEX16 PEX19 PEX2 PEX26 PEX3 PEX6 PGAP1 PGAP2 PGAP3 PGK1 PGM3 PIGN PIGT PIK3CA PIK3R2 PLA2G6
PLOD3 PLP1 PMM2 POC1A POLG POLG2 POMGNT1 POMGNT2 POMK POMT1 PPT1 PRF1 PROC PRODH PRPS1 PSAP PSAT1 PSPH PTCH1 PTEN PTS PUF60 PYCR1 QARS QDPR
RAB39B RAB3GAP2 RAD21 RAF1 RAI1 RARS2 RBBP8 RBM10 RBM8A RBPJ RET RFT1 RNASEH2A RNASEH2C RNASET2 RNF168 ROGDI ROR2 RPGRIP1L RPIA RPL35A RTEL1 SAMHD1 SBDS SCN1A
SCN2A SCN8A SCO2 SDHA SEPSECS SERAC1 SERPINA7 SETD5 SHANK3 SIL1 SIX3 SKI SLC12A1 SLC12A6 SLC16A2 SLC17A5 SLC19A2 SLC25A1 SLC25A12 SLC25A15 SLC2A1 SLC2A2 SLC33A1 SLC35A2 SLC35A3
SLC46A1 SLC6A19 SLC6A3 SLC6A8 SLC9A6 SMC3 SMPD1 SNAP29 SNIP1 SNRPN SOBP SOX10 SOX2 SOX3 SPART SPINK5 SPR SPTBN2 ST3GAL3 ST3GAL5 STAMBP STRADA STT3A STT3B STX11
STXBP1 SUCLA2 SUCLG1 SUMF1 SUOX SURF1 SYNGAP1 SZT2 TACO1 TAF2 TARS2 TBC1D24 TBC1D7 TBX1 TCF12 TECPR2 TGFBR1 TGFBR2 THOC6 TINF2 TMEM165 TMEM216 TMEM231 TMEM67 TMEM70
TNFRSF11A TPI1 TPK1 TRAPPC11 TREX1 TRIM32 TSEN54 TSFM TTC19 TTC8 TTI2 TUBA8 TUBB TUBB2A TUBB2B TUBB3 TUBG1 TWNK UBE3A UMPS UQCC2 UQCRQ USP9X VARS2 VAX1
VIPAS39 VLDLR VPS33B VPS37A VPS45 VPS53 VRK1 WASHC4 WASHC5 WDPCP WDR45 WDR62 WDR81 WNT1 WNT5A WWOX ZC4H2 ZDHHC15 ZIC2 ZNF335 ZNF592

Link: http://compbio.charite.de/hpoweb/showterm?id=HP:0001263
